Organism: Homo sapiens
Source: Harmonizome dataset Pathway Commons Protein-Protein Interactions
Set type: interacting protein
Association: protein-protein associations from low-throughput or high-throughput protein-protein interaction data
Measurement: association by data aggregation

Genes (159):
IRS4, NADK, R3HDM2, EXO1, LMNA, HDAC4, EIF4E2, CBL, SEC23A, ZCCHC8, RASAL2, PPFIA1, CDK2, SIPA1L3, DENND4C, NF1, DOCK11, SACK1B, TBC1D22B, TBC1D1, ARAF, LMO7, LUZP1, HGS, AGAP3,
CRTC2, TTC28, S100A10, MAP2K2, NELFB, RAB11FIP1, PPP2R2A, DMTN, NCKAP1, NAV1, PPFIBP1, CEP170B, GAPVD1, TP53BP2, STAM, RAPGEF6, PTPN13, TRIM32, MARK2, BRAF, BLTP3B, EDC3, CLASP1, BRCA1, PUM1,
YWHAH, BAG6, CDC25C, CEP170, RAB11FIP2, KLC2, TBC1D4, KIAA1671, TANC2, PTPN14, TBC1D22A, MAP3K2, PHLDB2, TBC1D5, SH3PXD2A, ABLIM1, PIK3C2A, PKP2, YWHAG, KLC4, SORBS1, YWHAQ, SHKBP1, DENND1A, MAP2K1,
MYC, CDK18, MAX, CSNK2B, BAIAP2, GARRE1, AMPD2, CDK5R1, NRF1, GIGYF1, PI4KB, RICTOR, DDX6, LIMA1, CCDC6, MARK3, RAF1, PRKACA, LARP1, IRS2, TAF1, KIAA0930, MTREX, VIPAS39, PLEKHA5,
SH3RF1, NCKIPSD, PPP2CB, USP54, STK3, CAMKK1, YWHAZ, HDAC7, MARK1, ARHGEF2, YWHAB, KIF1C, SRGAP2, SEC24D, EPB41L3, SH3RF3, CYLD, PAK4, ZFP36L2, DENND4A, APP, MAST2, GIGYF2, KIF1B, PFKFB2,
SAMD4B, SHROOM3, PPP2R5D, NELFA, SORBS2, USP8, HDAC5, CSNK2A2, UBC, TPD52L1, PLEKHA7, CDC42EP1, CLASP2, TSC2, CRTC3, RTKN, RALGPS2, YWHAE, REEP4, BAD, CYFIP2, CDK5, WNK1, VPS33B, SAMD4A,
FOXO3, PARP8, PPM1H, GRIP1, KSR1, SH3KBP1, MTMR12, R3HDM1, CDK17

Gene list: CDK16
cyclin-dependent kinase 16. The protein encoded by this gene belongs to the cdc2/cdkx subfamily of the ser/thr family of protein kinases. It may play a role in signal transduction cascades in terminally differentiated cells; in exocytosis; and in transport of secretory cargo from the endoplasmic reticulum. This gene is thought to escape X inactivation. Alternative splicing results in multiple transcript variants encoding different isoforms. [provided by RefSeq, Dec 2009] (NCBI Entrez Gene Database, 5127)
Link: http://www.ncbi.nlm.nih.gov/gene/5127
